Organism: Candida tropicalis MYA-3404
Source: Gene Ontology annotations
Aspect: molecular function
Evidence codes: IEA electronic annotation

Genes annotated directly (2):
- ARO1 (Aro1p): enables, IEA
- CTRG_01587 (gluconokinase): enables, IEA

GO term: shikimate kinase activity
Catalysis of the reaction: ATP + shikimate = 3-phosphoshikimate + ADP + 2 H+.
Identifier: GO:0004765
Parent terms: is a kinase activity; is a phosphotransferase activity, alcohol group as acceptor
